Organism: Sus scrofa
Source: Gene Ontology annotations
Aspect: biological process
Evidence codes: IBA biological aspect of ancestor; IEA electronic annotation; ISS sequence or structural similarity

Genes annotated directly (3):
- KRT20 (keratin 20): involved in, ISS
- RHBDF1 (rhomboid 5 homolog 1): involved in, IBA; IEA
- RHBDF2 (rhomboid 5 homolog 2): involved in, IBA

Genes annotated directly: involved in, IEA (4):
- P3H1 (prolyl 3-hydroxylase 1)
- SIRT6 (sirtuin 6)
- INS (insulin)
- DNAJC1 (DnaJ heat shock protein family (Hsp40) member C1)

Further genes annotated to more specific terms (118):
- AACS (acetoacetyl-CoA synthetase)
- ABCA12 (ATP binding cassette subfamily A member 12)
- ABCC8 (ATP binding cassette subfamily C member 8)
- ABCG1 (ATP binding cassette subfamily G member 1)
- ADAM9 (ADAM metallopeptidase domain 9)
- ADCY5 (adenylate cyclase 5)
- ADCY8 (adenylate cyclase 8)
- ADRA2A (adrenoceptor alpha 2A)
- ADTRP (androgen dependent TFPI regulating protein)
- ALDOA (aldolase, fructose-bisphosphate A)
- ALOX5 (arachidonate 5-lipoxygenase)
- ANG (angiogenin)
- APBB3 (amyloid beta precursor protein binding family B member 3)
- APOE (apolipoprotein E)
- ARF6 (ADP ribosylation factor 6)
- ARRB1 (arrestin beta 1)
- ATP13A2 (ATPase cation transporting 13A2)
- BAIAP3 (BAI1 associated protein 3)
- BLK (BLK proto-oncogene, Src family tyrosine kinase)
- BRSK2 (BR serine/threonine kinase 2)
- C1QTNF3 (C1q and TNF related 3)
- C2CD2L (C2CD2 like)
- CACNA2D1 (calcium voltage-gated channel auxiliary subunit alpha2delta 1)
- CACNG4 (calcium voltage-gated channel auxiliary subunit gamma 4)
- CAPN10 (calpain 10)
- CCL5 (C-C motif chemokine ligand 5)
- CCN3 (cellular communication network factor 3)
- CD2AP (CD2 associated protein)
- CELA2 (chymotrypsin like elastase 2)
- CHGA (chromogranin A)
- DOC2B (double C2 domain beta)
- DRD3 (dopamine receptor D3)
- DRD4 (dopamine receptor D4)
- EFNA5 (ephrin A5)
- ERP29 (endoplasmic reticulum protein 29)
- EXPH5 (exophilin 5)
- F1RTW1
- F2R (coagulation factor II thrombin receptor)
- F2RL1 (F2R like trypsin receptor 1)
- FGD4 (FYVE, RhoGEF and PH domain containing 4)
- FGG (fibrinogen gamma chain)
- FOXO1 (forkhead box O1)
- FRMD4A (FERM domain containing 4A)
- G6PC2 (glucose-6-phosphatase catalytic subunit 2)
- GCG (glucagon)
- GHRL (ghrelin and obestatin prepropeptide)
- GIP (gastric inhibitory polypeptide)
- GOLPH3L (golgi phosphoprotein 3 like)
- GPER1 (G protein-coupled estrogen receptor 1)
- HADH (hydroxyacyl-CoA dehydrogenase)
- HMGCR (3-hydroxy-3-methylglutaryl-CoA reductase)
- HNF4A (hepatocyte nuclear factor 4 alpha)
- IER3IP1 (immediate early response 3 interacting protein 1)
- IFNG (interferon gamma)
- IL1A (interleukin 1 alpha)
- IL6 (interleukin 6)
- INHBB (inhibin subunit beta B)
- IRS1 (insulin receptor substrate 1)
- IRS2 (insulin receptor substrate 2)
- ISL1 (ISL LIM homeobox 1)
- KCNB1 (potassium voltage-gated channel subfamily B member 1)
- KCNJ11 (potassium inwardly rectifying channel subfamily J member 11)
- LRRC8A (leucine rich repeat containing 8 VRAC subunit A)
- MCU (mitochondrial calcium uniporter)
- MLXIPL (MLX interacting protein like)
- MTNR1B (melatonin receptor 1B)
- MYO18A (myosin XVIIIA)
- NEUROD1 (neuronal differentiation 1)
- NNAT (neuronatin)
- NOS2 (nitric oxide synthase 2)
- NR1D1 (nuclear receptor subfamily 1 group D member 1)
- NR1H3 (nuclear receptor subfamily 1 group H member 3)
- NR1H4 (nuclear receptor subfamily 1 group H member 4)
- OPRM1 (opioid receptor mu 1)
- OR51E2
- PDX1 (pancreatic and duodenal homeobox 1)
- PIM3 (Pim-3 proto-oncogene, serine/threonine kinase)
- PLA2G6 (phospholipase A2 group VI)
- POFUT3 (protein O-fucosyltransferase 3)
- POFUT4 (protein O-fucosyltransferase 4)
- PPARG (peroxisome proliferator activated receptor gamma)
- PPIA (peptidylprolyl isomerase A)
- PPID (peptidylprolyl isomerase D)
- PPP3CB (protein phosphatase 3 catalytic subunit beta)
- PTPN23 (protein tyrosine phosphatase non-receptor type 23)
- RAB11FIP3 (RAB11 family interacting protein 3)
- RBP4 (retinol binding protein 4)
- RFX3 (regulatory factor X3)
- RFX6 (regulatory factor X6)
- RPH3AL (rabphilin 3A like (without C2 domains))
- RSAD2 (radical S-adenosyl methionine domain containing 2)
- SERGEF
- SIRT4 (sirtuin 4)
- SLC2A2 (solute carrier family 2 member 2)
- SLC8B1 (solute carrier family 8 member B1)
- SLC9B2 (solute carrier family 9 member B2)
- SOX4 (SRY-box transcription factor 4)
- SRI (sorcin)
- SRRM3 (serine/arginine repetitive matrix 3)
- SSTR5 (somatostatin receptor 5)
- STX4 (syntaxin 4)
- STXBP4 (syntaxin binding protein 4)
- SYT7 (synaptotagmin 7)
- SYTL4 (synaptotagmin like 4)
- TCF7L2 (transcription factor 7 like 2)
- TFAP2B (transcription factor AP-2 beta)
- TGFB1 (transforming growth factor beta 1)
- TGFB2 (transforming growth factor beta 2)
- TGFB3 (transforming growth factor beta 3)
- TLR2 (toll like receptor 2)
- TLR4 (toll like receptor 4)
- TM7SF3 (transmembrane 7 superfamily member 3)
- TMED10 (transmembrane p24 trafficking protein 10)
- TMEM181 (transmembrane protein 181)
- TNF (tumor necrosis factor)
- TREM2 (triggering receptor expressed on myeloid cells 2)
- TRPM5 (transient receptor potential cation channel subfamily M member 5)
- ZBED6 (zinc finger BED-type containing 6)

GO term: regulation of protein secretion
Any process that modulates the frequency, rate or extent of the controlled release of a protein from a cell.
Identifier: GO:0050708
Parent terms: is a regulation of protein transport; is a regulation of secretion by cell
Regulates: regulates protein secretion
Child terms with annotated genes: negative regulation of protein secretion (30); positive regulation of protein secretion (70); regulation of insulin secretion (73); regulation of Wnt protein secretion (3); regulation of adiponectin secretion (2); regulation of secretion of lysosomal enzymes (1); regulation of renin secretion into blood stream (3); regulation of matrix metallopeptidase secretion (2)
